Organism: Mus musculus
Source: MSigDB 2026.2.Mm, GO biological process

Members (5):
- Dppa3 (developmental pluripotency-associated 3)
- Kdm1b (lysine (K)-specific demethylase 1B)
- Zfp57 (zinc finger protein 57)
- Dnmt3l (DNA methyltransferase 3-like)
- Zfp445 (zinc finger protein 445)

Gene list: GOBP_EPIGENETIC_PROGRAMING_OF_FEMALE_PRONUCLEUS
epigenetic programing of female pronucleus
Exact source: GO:0044726
